Organism: Homo sapiens
Source: DSigDB
Evidence: Therapeutic Target Database

Inhibitor (4):
- CHRNA4 (cholinergic receptor nicotinic alpha 4 subunit)
- CHRNB2 (cholinergic receptor nicotinic beta 2 subunit)
- CHRNB4 (cholinergic receptor nicotinic beta 4 subunit)
- SLC6A2 (solute carrier family 6 member 2)

Compound: CHEMBL1173277
